flavin adenine dinucleotide
Homo sapiens, DSigDB

Evidence: PubChem bioassay activity

Targets (1):
- USP1 (ubiquitin specific peptidase 1): Potency 50.1187 uM
